Gene set: PMC10363146-41598 2023 38681 MOESM1 ESM.pdf-469-MAFK MAFK
Species: Homo sapiens
Database: Enrichr library Rummagene transcription factors
Study: PMC10363146
Set type: gene sets mined from supplementary tables of open-access papers
Resource: https://rummagene.com/

Genes (30):
- S100A3 (S100 calcium binding protein A3)
- DDHD1 (DDHD domain containing 1)
- CXCL16 (C-X-C motif chemokine ligand 16)
- FJX1 (four-jointed box kinase 1)
- GADD45A (growth arrest and DNA damage inducible alpha)
- MEFV (MEFV innate immunity regulator, pyrin)
- CSF1 (colony stimulating factor 1)
- WWTR1 (WW domain containing transcription regulator 1)
- LIMD2 (LIM domain containing 2)
- RRP12 (ribosomal RNA processing 12 homolog)
- ULBP3 (UL16 binding protein 3)
- TGFB1I1 (transforming growth factor beta 1 induced transcript 1)
- BTN2A2 (butyrophilin subfamily 2 member A2)
- CCDC184 (coiled-coil domain containing 184)
- SHISA5 (shisa family member 5)
- REXO1 (RNA exonuclease 1 homolog)
- ULBP1 (UL16 binding protein 1)
- NFATC1 (nuclear factor of activated T cells 1)
- DAPK3 (death associated protein kinase 3)
- BTN2A1 (butyrophilin subfamily 2 member A1)
- ULBP2 (UL16 binding protein 2)
- TOX2 (TOX high mobility group box family member 2)
- GAR1 (GAR1 ribonucleoprotein)
- UBTD2 (ubiquitin domain containing 2)
- BTN2A3P (butyrophilin subfamily 2 member A3, pseudogene)
- TRIM9 (tripartite motif containing 9)
- VSTM2A (V-set and transmembrane domain containing 2A)
- PICALM (phosphatidylinositol binding clathrin assembly protein)
- PSEN1 (presenilin 1)
- CBFB (core-binding factor subunit beta)
